GO term: brush border assembly
Species: Macaca mulatta
Database: Gene Ontology annotations
Description: The aggregation, arrangement and bonding together of adjacent microvilli through the formation of Ca(2+)-dependent adhesion links between them, forming a brush border.
Identifier: GO:1904970
Synonyms: brush border formation
Parent terms: is a cellular component assembly
Child terms with annotated genes: intermicrovillar adhesion (2)
Aspect: biological process
Evidence codes: IBA biological aspect of ancestor; IEA electronic annotation

Genes annotated directly (4):
- ANKS4B (ankyrin repeat and sterile alpha motif domain containing 4B): involved in, IBA; IEA
- CDHR2 (cadherin related family member 2): involved in, IEA
- CDHR5 (cadherin related family member 5): involved in, IEA
- USH1C (USH1 protein network component harmonin): involved in, IEA
